Organism: Homo sapiens
Source: miEAA, NPInter mature

microRNAs (14):
- hsa-miR-125a-3p
- hsa-miR-125b-5p
- hsa-miR-190a-5p
- hsa-miR-190b-5p
- hsa-miR-3167
- hsa-miR-33a-3p
- hsa-miR-340-5p
- hsa-miR-379-3p
- hsa-miR-410-3p
- hsa-miR-4319
- hsa-miR-485-3p
- hsa-miR-490-3p
- hsa-miR-494-3p
- hsa-miR-539-3p

microRNA set: NONHSAG039865
